SG2_STM2329 iModulon
Salmonella enterica Typhimurium LT2, iModulonDB, dataset core

Category: Uncharacterized
Method: independent component analysis of an RNA expression compendium
Expression variance explained: 0.15%

Member genes:
- STM2329: putative cytoplasmic protein
